Organism: Mus musculus
Source: miEAA, miRWalk GO mature

microRNAs (4):
- mmu-miR-15a-5p
- mmu-miR-340-5p
- mmu-miR-425-5p
- mmu-miR-758-3p

microRNA set: GO0050321 tau protein kinase activity
